# Protein C Deficiency

Organism: Homo sapiens
Source: Enrichr library DisGeNET
Set type: genes associated with a disease
Resource: https://www.disgenet.org

Genes (30):
PRH1, DPM1, PROC, HNF1A, COX8A, F5, ATXN3, PGR-AS1, HSPA5, PRH2, MTHFR, SERPINA1, GTPBP1, PGPEP1, THBD, DNAH5, BMP1, LPA, DNAI1, GJA8, F2, PLG, SERPIND1, DNAAF3, PCBD1,
HSP90B1, F9, SERPINC1, PROCR, PRCP
